# absent scala media

Organism: Mus musculus
Source: Mouse Genome Informatics, Mammalian Phenotype annotations of single-gene genotypes

missing spiral tube within the cochlea that contains the organ of Corti, the neuroepithelial receptor organ for hearing

Genes whose perturbation gives this phenotype (5):
- Gbx2 (gastrulation brain homeobox 2): Gbx2<tm1.1Mrt>/Gbx2<tm1.1Mrt> PMID:15829521
- Slc12a2 (solute carrier family 12, member 2): Slc12a2<tm2Bhk>/Slc12a2<tm2Bhk> PMID:11377879
- Six1 (sine oculis-related homeobox 1): Six1<tm1Mair>/Six1<tm1Mair> PMID:12834866
- Shh (sonic hedgehog signaling molecule): Shh<tm1Chg>/Shh<tm1Chg> PMID:12231626
- Hoxa1 (homeobox A1): Hoxa1<tm1Ipc>/Hoxa1<tm1Ipc> PMID:1680563

Identifier: MP:0000033
Synonyms: absent cochlear duct
Parent terms: is a abnormal scala media morphology
